GO term: chemokine activity
Species: Xenopus laevis
Database: Gene Ontology annotations
Description: The function of a family of small chemotactic cytokines; their name is derived from their ability to induce directed chemotaxis in nearby responsive cells. All chemokines possess a number of conserved cysteine residues involved in intramolecular disulfide bond formation. Some chemokines are considered pro-inflammatory and can be induced during an immune response to recruit cells of the immune system to a site of infection, while others are considered homeostatic and are involved in controlling the migration of cells during normal processes of tissue maintenance or development. Chemokines are found in all vertebrates, some viruses and some bacteria.
Identifier: GO:0008009
Parent terms: is a cytokine activity; is a chemokine receptor binding
Aspect: molecular function
Evidence codes: IDA direct assay; IEA electronic annotation

Genes annotated directly (1):
- cxcl12.L (C-X-C motif chemokine ligand 12 L homeolog): enables, IDA PMID:11859124; IEA

Genes annotated directly: enables, IEA (15):
- ccl20.L (C-C motif chemokine ligand 20 L homeolog)
- ccl4.L (C-C motif chemokine ligand 4 L homeolog)
- ccl5.L (chemokine (C-C motif) ligand 5 L homeolog)
- cxcl10.L (C-X-C motif chemokine ligand 10 L homeolog)
- cxcl10.S (C-X-C motif chemokine ligand 10 S homeolog)
- cxcl12.S (C-X-C motif chemokine ligand 12 S homeolog)
- cxcl13.L (C-X-C motif chemokine ligand 13 L homeolog)
- cxcl14.L (chemokine (C-X-C motif) ligand 14 L homeolog)
- cxcl2.S (C-X-C motif chemokine ligand 2 S homeolog)
- cxcl8a.2.L (C-X-C motif chemokine ligand 8a gene 2 L homeolog)
- cxcl8a.2.S (C-X-C motif chemokine ligand 8a gene 2 S homeolog)
- cxcl8a.L (C-X-C motif chemokine ligand 8a gene 1 L homeolog)
- cxcl8a.S (C-X-C motif chemokine ligand 8a gene 1 S homeolog)
- cxcl8b.2.L (C-X-C motif chemokine ligand 8b gene 2 L homeolog)
- cxcl8b.S (C-X-C motif chemokine ligand 8b gene 1 S homeolog)
